# positive regulation of intestinal epithelial structure maintenance

Organism: Gallus gallus
Source: Gene Ontology annotations
Aspect: biological process
Evidence codes: IEA electronic annotation

Any process the increases the rate, frequency or extent of intestinal epithelial structure maintenance, a tissue homeostatic process required for the maintenance of the structure of the intestinal epithelium.

Genes annotated directly (1):
- SLC22A5 (solute carrier family 22 member 5): involved in, IEA

Identifier: GO:0060731
Parent terms: is a positive regulation of digestive system process; is a regulation of intestinal epithelial structure maintenance
Regulates: positively regulates intestinal epithelial structure maintenance
